# hypothalamus development (GO:0021854)

Organism: Homo sapiens
Source: miEAA, GO Annotations indirect mature

microRNAs (23):
hsa-miR-100-3p hsa-miR-124-3p hsa-miR-186-5p hsa-miR-190a-3p hsa-miR-2116-5p hsa-miR-22-5p hsa-miR-26b-5p hsa-miR-3672 hsa-miR-377-3p hsa-miR-4677-5p hsa-miR-4786-5p hsa-miR-4789-3p hsa-miR-5011-5p hsa-miR-526b-5p hsa-miR-548as-3p hsa-miR-548e-5p hsa-miR-5582-5p hsa-miR-561-3p hsa-miR-570-3p hsa-miR-656-3p hsa-miR-6864-3p hsa-miR-769-5p hsa-miR-8485
